Organism: Homo sapiens
Source: Enrichr library CM4AI U2OS Protein Localization Assemblies
Set type: subunits of a protein complex or assembly
Resource: https://cm4ai.org/

Genes (325):
AAMDC, AARS1, ABTB1, ADISSP, ADSL, ADSS2, AGFG1, AIDA, AK1, AKR1A1, AKR7A2, ALOX5, AMDHD2, ANXA4, AP1M2, ARG2, ARHGAP1, ARIH2, ARL2, ARL3, ASNS, ASS1, ATG3, ATG7, ATP6V1C1,
AZU1, BEND3, BID, BIN1, BLVRA, BLVRB, BROX, C1GALT1C1, CALB2, CARS1, CCDC25, CCDC43, CELF1, CFH, CHMP1B, CHORDC1, CLOCK, CMPK1, CNOT3, CNPY2, COASY, CPNE1, CPOX, CRMP1, CRYZ,
CSK, CTPS1, CTPS2, CYB5A, CYRIB, DAG1, DCPS, DCXR, DDX19B, DDX28, DLGAP4, DND1, DNM1L, DOK3, DPYSL2, DPYSL3, DPYSL4, DRAP1, DRG2, DST, EEA1, EFL1, EHD3, EIF4A3, EIF4EBP1,
ENO2, FAF1, FAM114A1, FAM91A1, FARSB, FERMT2, FTO, GABPA, GABPB1, GALE, GATD3, GCA, GCLC, GCLM, GGA1, GINS1, GINS2, GINS3, GINS4, GLOD4, GNL1, GNPDA1, GPX4, GRHPR, GSDMD,
GSPT1, GSPT2, GSR, GSTZ1, HARS1, HEBP1, HGS, HOXC9, HS1BP3, HSPA12B, IDH1, IL2RG, INTS13, IRF2BPL, IRGQ, ISL2, IST1, ITGA2, KANSL3, KIAA1191, KIF4A, KIN, LAP3, LCMT2, LDB2,
LMCD1, LMO4, LRRC20, LRRFIP1, MAB21L3, MAP2K1, MAP4K2, MBNL1, MCMBP, MEAK7, MMUT, MPST, MRTFB, MVD, MVK, MYOF, NAA38, NADSYN1, NAE1, NAGK, NANS, NARS1, NAXE, NCAPG, NDRG1,
NEU3, NFKB2, NFYA, NHERF1, NHLRC2, NIBAN2, NLN, NPPB, NSFL1C, NT5C, NT5DC1, NTMT1, NUDCD2, NUDCD3, NXN, OGA, OGFR, OSBPL11, OTUB1, PACSIN2, PAPOLA, PAPSS1, PCYT2, PDCD4, PDCD6IP,
PDLIM2, PDZD2, PEF1, PEX7, PFAS, PGLS, PGM2, PGP, PHLPP2, PHPT1, PICALM, PICK1, PITRM1, PKN2, PLCG1, PLPBP, PMM1, PMM2, PNPO, PPA1, PPA2, PPCS, PPID, PPIF, PPM1A,
PPM1B, PPP1R8, PPP5C, PRKCA, PRRC1, PSAT1, PSME2, PSPH, PTAR1, PTPN11, PTPN12, PTPN23, PTPRA, PTRHD1, QNG1, QPRT, QTRT2, RAB14, RAB1B, RAB5C, RAB7A, RAI1, RANBP3, RBFOX3, RBM12,
RBP1, RECQL, RELA, RFK, RLIG1, RNASE7, RNF151, RPIA, RPS6KA1, RRAS2, RRM1, RTCA, S100A13, S100A9, SAE1, SARS1, SBDS, SEC23IP, SEPHS1, SFTPA2, SGTA, SGTB, SH3GL1, SH3GLB1, SH3GLB2,
SHC1, SLC15A1, SLC7A14, SLK, SMCHD1, SNRNP27, SNX1, SNX2, SNX27, SNX5, SOAT2, SOD2, SORD, SSBP2, STAM, STAM2, STAT3, STMN3, SUGT1, SUPT5H, SUPV3L1, SWAP70, SYCP2, TACR1, TAGLN,
TGFBRAP1, THAP7, THOP1, TIGAR, TKFC, TLE3, TMEM231, TMSB4X, TPD52, TPD52L1, TPD52L2, TPM4, TPP2, TRIM25, TRIP10, TRMT5, TSNAX, TTC1, TTC9C, TTLL12, TXNRD2, UAP1L1, UBA2, UBE2M, UBE2R2,
UBE2Z, UBLCP1, UBQLN1, UBQLN4, UBXN1, UCHL3, UGDH, UPP1, UROD, USO1, USP13, USP14, USP46, USP5, VENTX, VTA1, WDHD1, XPNPEP1, YARS1, YBEY, YKT6, ZC3H15, ZNF185, ZNF331, ZNF511

Set: CELLULAR METABOLISM AND VESICULAR TRANSPORT REGULATION
